# Neuroblastoma

Organism: Homo sapiens
Source: Enrichr library Rare Diseases AutoRIF ARCHS4 Predictions
Set type: genes associated with a disease
Resource: https://amp.pharm.mssm.edu/geneshot/

Genes (200):
ZFP91, PRRC2A, LMNB2, HDLBP, IER3, SART1, ICAM1, NFKB1, KHSRP, TAF15, ETF1, UPF1, GRN, MAFG, ILF3, GATAD2A, IPO7, NELFB, SEC61A1, EIF4H, SURF4, TAOK2, CLIC4, FSCN1, PSAP,
ATP13A3, WDR1, AKT1, PI4K2B, PLAUR, DHX37, XAB2, PACSIN2, ANO6, GNA12, OGFRL1, GLUD1, ADIPOR2, HNRNPU, ARHGEF2, TATDN2, ARHGEF11, FAM168B, RAB5C, EHD1, UBE2E1, SH3BP5L, TRIM25, KIFC1, FURIN,
TNIP1, LRRC59, SRXN1, SLC4A2, CDC50A, NUCB1, TRIM28, CMTR1, RCC2, UBE2Z, ZDHHC5, SCAF1, PPP3R1, USP12, AP1B1, SZRD1, NFKB2, B4GALT5, CLTC, PES1, GCN1, PI4K2A, HNRNPL, PGD, CYFIP1,
INCENP, ACTR2, SEPTIN9, DLST, MLEC, MYH9, U2AF2, UBQLN1, MAN2B1, CNOT1, PPP6R1, TPM4, NFE2L1, PTBP1, CAPZB, UBTF, LMNB1, ATXN2L, TLN1, CERS2, ABL1, YBX1, CAPNS1, RAB35, SMARCD1,
GRINA, TRAPPC10, NCAPD2, PPIF, IRAK1, IGF2R, RNF19B, CTSZ, FLII, CPSF7, SUPT6H, PTPN1, FUBP3, ACIN1, CARM1, KDM5C, USP5, GNB1, MOGS, CCAR2, APH1A, GALNT2, MAPKAPK2, TRIP12, ISY1-RAB43,
PATL1, SQSTM1, NOP9, KPNB1, MAPKAP1, SLC39A7, PRPF8, YKT6, GNAI2, PBX2, RAPGEF1, LAMP1, ELF4, TMEM63B, TGOLN2, HTT, GAA, DENND5A, UBP1, CENPB, MAP2K1, TICAM1, TFE3, FBXL19, AP3D1,
NACC1, OGFR, MSN, PKM, GPR107, SDF4, NDST1, ABCC1, SMG5, STK40, CCDC71, TTYH3, KLF16, LASP1, BAG6, PLEKHM2, NOMO1, ADAR, PRPF19, TPD52L2, PICALM, MTPN, TRRAP, ATXN7L3, PHRF1,
HDGF, MYO9B, HIRA, VCP, ERF, DHX38, EIF3B, STRN4, GANAB, BLTP2, NUP153, ANKRD52, PTPN11, SENP3, CLPTM1, EIF4G1, RAD23B, PFKFB3, MGAT1, CALR, PIP5K1A, HNRNPUL1, SIRPA, CHPF2, CHMP4B
